Organism: Homo sapiens
Source: PathWhiz, Enrichment Map gene sets

Genes (18):
BAD, BCL2L1, CBL, CDKN1B, CRK, CRKL, GAB2, GRB2, JAK2, MDM2, MTOR, MYC, PIK3R1, RPS6KB1, SKP2, SOS1, STAT5A, TP53

Pathway: Dasatinib Inhibition of BCR-ABL
Identifier: PW032594
